# methotrexate transport

Organism: Danio rerio
Source: Gene Ontology annotations
Aspect: biological process
Evidence codes: IEA electronic annotation

The directed movement of methotrexate, 4-amino-10-methylformic acid, into, out of or within a cell, or between cells, by means of some agent such as a transporter or pore. Methotrexate is a folic acid analogue and a potent competitive inhibitor of dihydrofolate reductase.

Genes annotated directly (1):
- slc46a1 (solute carrier family 46 member 1): involved in, IEA

Identifier: GO:0051958
Parent terms: is a dicarboxylic acid transport; is a nitrogen compound transport
